# lymphocyte chemotaxis (GO:0048247)

Organism: Danio rerio
Source: FishEnrichr library GO Biological Process 2018
Set type: genes annotated to a Gene Ontology biological process

Genes (24):
ccl20b ccl19a LOC100002392 ccl25b LOC101884623 ccl38 cxcl32b gpr183a cxcl20 ccl25a LOC567656 ccl38a LOC100334604 cxcl11.7 ccl39.6 xcl32a ccl44 ch25h ccl32a ccl35 ccl36 ccl19b ccl20a ccl34b
